Organism: Homo sapiens
Source: Enrichr library PFOCR Pathways 2023
Set type: genes read from a pathway figure of a published paper
Resource: https://pfocr.wikipathways.org/

Genes (26):
CTSK, IRF7, FADD, IRF3, TIRAP, TRAF6, TLR3, TAB1, IFNE, TAB2, CD14, TLR5, CCR3, MYD88, IL4, TLR2, IRAK1, TLR7, TLR1, LBP, TLR8, CPO, IRAK4, CD4, TOLLIP,
TBK1

Gene set: PMC7785807 F4
Study: PMC7785807
